Gene list: hypertensionpulmonary
Species: Homo sapiens
Database: Harmonizome dataset GeneRIF Biological Term Annotations
Description: Increased VASCULAR RESISTANCE in the PULMONARY CIRCULATION, usually secondary to HEART DISEASES or LUNG DISEASES.. A syndrome with pathological changes in the pulmonary arteries and impaired PULMONARY CIRCULATION that can be the result of PULMONARY HYPERTENSION. Ayerza syndrome is characterized by slowly developing ASTHMA; BRONCHITIS; DYSPNEA; and CYANOSIS in association with POLYCYTHEMIA. (Experimental Factor Ontology, EFO_0001361)
Set type: biological term
Association: gene-biological term associations from literature-supported statements describing functions of genes
Measurement: association by literature curation

Genes (2):
- CRP (C-reactive protein)
- NFKB1 (nuclear factor kappa B subunit 1)
